Organism: Gallus gallus
Source: Gene Ontology annotations
Aspect: biological process
Evidence codes: ISS sequence or structural similarity

Genes annotated directly (1):
- TCF21 (transcription factor 21): involved in, ISS

GO term: branchiomeric skeletal muscle development
The process whose specific outcome is the progression of the branchiomeric skeletal muscle over time, from its formation to the mature structure. The branchiomeric muscle is derived from cranial mesoderm and controls facial expression, pharyngeal and laryngeal function, operating the jaw. The muscle begins its development with the differentiation of the muscle cells and ends with the mature muscle. Branchiomeric muscles of mammals correspond to the gill musculature of fish.
Identifier: GO:0014707
Parent terms: is a muscle organ development; is a skeletal muscle tissue development
